DrugBank Drug Targets
Organism: Homo sapiens
Source: Harmonizome
Sets of proteins targeted by drugs by manual literature curation

ACHE (MF268)
DPP4 (PSN9301)
PNP (8-azaguanine; A triazolopyrimidine that consists of 3,6-dihydro-7H-[1,2,3]triazolo[4,5-d]pyrimidine bearing amino and oxo substituents at positions 5 and 7 respectively. (Chemical Entities of Biological Interest Ontology, CHEBI_63486))
TPI1 (3-(2-Benzothiazolylthio)-1-Propanesulfonic Acid)
SLC22A6 (Streptomycin; A amino cyclitol glycoside that consists of streptidine having a disaccharyl moiety attached at the 4-position. The parent of the streptomycin class (Chemical Entities of Biological Interest Ontology, CHEBI_17076))
CYP1A1, NR3C1 (Clobetasol propionate; The 17-O-propionate ester of clobetasol. A potent corticosteroid, it is used to treat various skin disorders, including exzema and psoriasis. (Chemical Entities of Biological Interest Ontology, CHEBI_31414))
NR3C1 (ORG-34517)
FCGR1A, LDLR (Porfimer)
PTGS2 (Nonoxynol-9)
PRSS1 (CRA_17312)
CYP11B2, CYP3A5, CYP3A7, NR3C2 (Eplerenone; A steroid acid ester that has formula C24H30O6. (Chemical Entities of Biological Interest Ontology, CHEBI_31547))
HRH2 (Roxatidine acetate)
CXCL10 (N-Methylleucine)
PPARA, SLCO1B1 (Gemfibrozil; An aromatic ether that has formula C15H22O3. (Chemical Entities of Biological Interest Ontology, CHEBI_5296))
TNF (AME-527)
HTR2A (Cyclobenzaprine; 5-Methylidene-5H-dibenzo[a,d]cycloheptene in which one of the hydrogens of the methylidene group is substituted by a 2-(dimethylamino)ethyl group. A centrally acting skeletal muscle relaxant, it is used as its hydrochloride salt in the symptomatic treatment of painful muscle spasm. (Chemical Entities of Biological Interest Ontology, CHEBI_3996))
NOS3 (5,6-Cyclic-Tetrahydropteridine)
BCHE, CHRFAM7A, CHRM1, CHRM2, CHRM3, CHRNA10 (Succinylcholine; A quaternary ammonium ion that is the bis-choline ester of succinic acid. (Chemical Entities of Biological Interest Ontology, CHEBI_45652))
ABCC3, CYP11B1, CYP11B2, CYP2A6, CYP2E1 (Metyrapone)
AKR1B1 (IDD594)
IL1B (XOMA 052)
PLG, SLC15A2 (Tranexamic Acid)
CYP3A4, DRD1 (Methylergometrine)
MPO, SLC15A1, SLC15A2, SLC22A5 (Cefdinir; A cephalosporin compound having 7beta-2-(2-amino-thiazol-4-yl)-2-[(Z)-hydroxyimino]-acetylamino- and 3-vinyl side groups. (Chemical Entities of Biological Interest Ontology, CHEBI_3485))
PNP (GUANOSINE-2',3'-O-ETHYLIDENEPHOSPHONATE)
MMP3 (A Disubstituted Succinyl Caprolactam Hydroxymate Mmp3inhibitor)
HRH1 (Isothipendyl)
GSTP1 (Canfosfamide)
GRB2 (Pegademase bovine)
TTR (3',5'-DIBROMO-2',4,4',6'-TETRAHYDROXY AURONE)
